# L-isoleucine:2-oxoglutarate transaminase activity

Organism: Canis lupus familiaris
Source: Gene Ontology annotations
Aspect: molecular function
Evidence codes: IBA biological aspect of ancestor; IEA electronic annotation

Catalysis of the reaction: L-isoleucine + 2-oxoglutarate = (S)-3-methyl-2-oxopentanoate + L-glutamate.

Genes annotated directly (1):
- BCAT2 (branched chain amino acid transaminase 2): enables, IBA; IEA

Identifier: GO:0052656
Synonyms: L-isoleucine aminotransferase activity; L-isoleucine-2-oxoglutarate transaminase activity
Parent terms: is a branched-chain-amino-acid:2-oxoglutarate transaminase activity
